Organism: Homo sapiens
Source: Harmonizome dataset HMDB Metabolites of Enzymes
Set type: metabolite
Association: protein-metabolite associations by manual literature curation
Measurement: association by literature curation

Genes (15):
UGT1A4 SLCO4A1 SLCO1B3 ABCC3 UGT1A6 UGT2B4 ABCB11 UGT1A9 SLC10A2 SLCO1A2 UGT1A1 FABP6 SLCO1B1 UGT2B7 SLC10A1

Gene list: (3a,5b,7a)-23-Carboxy-7-hydroxy-24-norcholan-3-yl-b-D-Glucopyranosiduronic acid
Link: http://www.hmdb.ca/metabolites/HMDB02430
